Phenotype: Depletion of mitochondrial DNA in liver
Species: Homo sapiens
Database: Human Phenotype Ontology gene annotations
Description: An abnormal reduction in the number of mitochondria in hepatocytes.
Identifier: HP:0006581
Parent terms: is a Mitochondrial depletion; is a Abnormal liver morphology

Genes with this phenotype in their diseases (3):
- POLG2 (DNA polymerase gamma 2, accessory subunit): mitochondrial DNA depletion syndrome 16 (hepatic type) (OMIM:618528, 1/1)
- DGUOK (deoxyguanosine kinase): mitochondrial DNA depletion syndrome 3 (hepatocerebral type) (OMIM:251880, 5/5)
- MPV17 (mitochondrial inner membrane protein MPV17): mitochondrial DNA depletion syndrome 6 (hepatocerebral type) (OMIM:256810, 15/15)
